Organism: Homo sapiens
Source: MSigDB 2026.2.Hs, GO biological process

Members (6):
ATP2A1, ATP2A2, MRLN, PLN, SLN, STRIT1

Gene set: GOBP_CALCIUM_ION_IMPORT_INTO_SARCOPLASMIC_RETICULUM
calcium ion import into sarcoplasmic reticulum
Exact source: GO:1990036
